# Ataxia telangiectasia

Organism: Homo sapiens
Source: miEAA, MNDR precursor

microRNAs (18):
hsa-mir-96, hsa-mir-100, hsa-mir-199b, hsa-mir-199a-1, hsa-mir-195, hsa-mir-181c, hsa-mir-183, hsa-mir-373, hsa-mir-421, hsa-mir-20a, hsa-mir-181a-2, hsa-mir-99a, hsa-mir-182, hsa-mir-10a, hsa-mir-199a-2, hsa-mir-205, hsa-mir-339, hsa-mir-200b
